negative regulation of cardiac muscle tissue regeneration
Homo sapiens, Gene Ontology annotations

Any process that stops, prevents or reduces the frequency, rate or extent of cardiac muscle tissue regeneration.

Identifier: GO:1905179
Synonyms: down regulation of cardiac muscle tissue regeneration; down-regulation of cardiac muscle tissue regeneration; downregulation of cardiac muscle tissue regeneration
Parent terms: is a negative regulation of developmental growth; is a regulation of cardiac muscle tissue regeneration
Regulates: negatively regulates cardiac muscle tissue regeneration
Aspect: biological process
Evidence codes: IEA electronic annotation; ISS sequence or structural similarity

Genes annotated directly (2):
- CDKN1B (cyclin dependent kinase inhibitor 1B): involved in, IEA; ISS PMID:24380855
- CDKN1A (cyclin dependent kinase inhibitor 1A): involved in, IEA; ISS PMID:24380855
